Organism: Rattus norvegicus
Source: Alliance of Genome Resources disease annotations
Evidence codes: IEA electronic annotation

Associated genes (1):
- Gatm (glycine amidinotransferase): implicated via orthology, IEA based on GATM (Hsa)

Disease: Fanconi renotubular syndrome 1
A Fanconi syndrome that has material basis in heterozygous mutation in the GATM gene on chromosome 15q21.
Identifier: DOID:0080757
Synonyms: FRTS1
Parent terms: is a autosomal dominant disease; is a Fanconi syndrome
